microRNA set: PROCR
Species: Homo sapiens
Database: miEAA, miRTarBase mature

microRNAs (3):
hsa-miR-1-3p hsa-miR-877-3p hsa-miR-375-3p
